MP_FLATTENED_SNOUT
Mus musculus, MSigDB 2026.2.Mm, Mammalian Phenotype Ontology

a snout flattened laterally along the whole length without the appearance of distinctive curvature

Exact source: MP:0000447

Members (12):
Sfn Gnptab Thoc2 Raf1 Kmt2d Crebbp Ddr2 Kras Ctnnb1 Acan Ptpn11 Prickle1
